Gene list: microtubule motor activity (GO:0003777)
Species: Caenorhabditis elegans
Database: WormEnrichr library GO Molecular Function AutoRIF Predicted zscore
Set type: genes predicted for the term from their co-expression with genes already linked to it

Genes (199):
adpr-1, alkb-8, ama-1, apc-1, apc-17, aspm-1, atl-1, atm-1, attf-3, B0511.12, bath-11, bath-34, bltp-2, bmk-1, btf-1, C09D4.4, C16C8.21, C18H2.2, C27F2.7, C28A5.2, C28H8.3, C32D5.10, catp-6, ced-5, ceh-44,
chk-2, cip-2A, citk-2, clk-2, cls-2, cmtr-1, cpsf-1, cyk-3, daf-2, dcaf-1, dcr-1, ddb-1, depd-5, dgk-4, dhc-1, dna-2, duo-1, ecps-1, eel-1, F01G4.4, F09E5.10, F10G7.10, F25B4.3, F46F11.1, F54B3.1,
fnip-2, gcn-2, gex-3, gop-1, gsox-1, hcp-1, hcp-2, hecd-1, herd-1, heri-1, him-1, his-59, hsp-110, hum-2, ints-1, ints-2, jmjd-4, K05C4.4, K06B9.4, klp-10, klp-18, klp-19, klp-7, let-363, let-711,
let-716, let-765, let-99, lin-13, lin-49, lin-5, lpd-3, lrg-1, lst-6, M03D4.5, M04F3.5, magu-1, maph-1.3, mask-1, mel-28, mep-1, met-2, mig-38, morc-1, mrck-1, msh-6, mtk-1, mtm-1, mut-7, nmy-2,
npp-10, npp-15, npp-21, npp-3, npp-6, nrde-2, nte-1, osm-3, par-3, par-4, pezo-1, phka-1, phkb-1, picd-1, pid-5, pld-1, pole-1, polq-1, pqn-87, prg-1, prp-8, psme-4, R05D3.12, R119.1, rbc-2,
rde-1, rgr-1, rig-4, rin-1, rod-1, rpi-2, rrf-3, rtel-1, sax-7, scc-1, scc-2, scc-3, scp-1, sel-2, sep-1, set-16, set-9, sin-3, smc-3, smc-4, smc-6, smg-3, smgl-1, smgl-2, snf-6,
snrp-200, soap-1, spd-5, ssl-1, T07F8.1, T14B4.1, T24B8.7, tat-3, tbc-9, tbcd-1, tebp-2, ten-1, tftc-1, toe-1, top-3B, tra-2, trr-1, ttc-7, ubr-1, ubr-4, ubr-5, unc-26, unc-40, unc-71, vab-1,
viln-1, vps-11, vps-13A, vps-13D, vps-18, vps-50, vps-51, vps-8, wrn-1, xpd-1, Y35H6.3, Y37H9A.2, Y50D7A.8, Y52B11A.11, Y53F4B.9, Y57A10A.4, Y60A3A.11, Y75B8A.13, Y79H2A.3, Y79H2A.4, ythc-2, ZK688.5, znfx-1, zyg-9
